Organism: Mus musculus
Source: DIANA-TarBase v9

Targets supported by HITS-CLIP (3):
- Dis3l (DIS3 like exosome 3'-5' exoribonuclease)
- Aifm1 (apoptosis-inducing factor, mitochondrion-associated 1)
- Slc4a1ap (solute carrier family 4 (anion exchanger), member 1, adaptor protein)

microRNA: mmu-miR-7117-3p
